CBFA2T2 (CBFA2/RUNX1 partner transcriptional co-repressor 2)
Homo sapiens, GTRD 20.06

Method: at least one ChIP-seq meta-cluster of the factor in the promoter, -1000 to +100 bp from the transcription start site

Bound genes (2561):
AAAS, AACS, AATF, ABCB6, ABCC5, ABCC8, ABCF3, ABCG2, ABHD17B, ABI2, ABTB2, AC003982.1, AC004522.3, AC004584.3, AC004702.1, AC004832.5, AC004917.1, AC005154.4, AC005304.1, AC005332.4, AC005342.2, AC005381.1, AC005540.1, AC005625.1, AC005828.3,
AC005828.4, AC005912.2, AC007448.3, AC007603.1, AC007731.3, AC008280.3, AC008434.1, AC008592.2, AC008655.2, AC008738.2, AC008875.1, AC009065.7, AC009955.3, AC010205.1, AC010333.3, AC010907.2, AC011498.1, AC011511.3, AC011731.1, AC012065.1, AC012306.2, AC012615.1, AC013403.2, AC013549.3, AC013726.1,
AC015912.3, AC016257.1, AC016957.2, AC019254.1, AC019349.1, AC021146.12, AC021818.1, AC022146.2, AC022182.1, AC022364.1, AC022400.4, AC022509.4, AC025262.1, AC025442.1, AC027279.2, AC034206.1, AC040904.1, AC044839.2, AC051619.4, AC058791.1, AC063962.1, AC068580.1, AC068790.3, AC069209.1, AC069213.1,
AC073333.1, AC073655.1, AC078962.3, AC079305.3, AC079801.1, AC080013.5, AC082651.4, AC083843.2, AC084036.1, AC084125.1, AC084211.1, AC084398.2, AC084864.1, AC087190.2, AC087362.1, AC087521.3, AC087752.3, AC090409.1, AC090559.2, AC090589.2, AC091271.1, AC092119.2, AC092484.1, AC092839.2, AC093591.2,
AC093766.1, AC093904.1, AC095057.2, AC098479.1, AC099329.1, AC099811.5, AC100801.1, AC100830.2, AC100847.1, AC103876.1, AC104071.1, AC104534.1, AC107294.1, AC109322.1, AC110769.2, AC112220.2, AC113331.1, AC114489.1, AC123595.2, AC123912.2, AC125494.2, AC125603.3, AC126696.1, AC132872.1, AC145207.7,
AC233992.1, AC243585.2, AC244035.2, AC244090.3, ACAD10, ACAD9, ACAP2, ACAP3, ACBD4, ACHE, ACOT7, ACOX1, ACOX2, ACP5, ACRBP, ACSF3, ACSL6, ACSM3, ACSS2, ACTMAP, ACTR3, ADAM10, ADAMTS3, ADAMTS6, ADAR,
ADARB1, ADAT3, ADD1, ADD2, ADGRG7, ADIPOR1, ADISSP, ADK, ADNP2, ADRA1D, AF127936.1, AF241728.1, AFF4, AFF4-DT, AFG2A, AFG2B, AGAP3, AGAP4, AGAP6, AGTRAP, AHCYL2, AHI1, AHSP, AIDA, AIG1,
AIRIM, AJUBA, AKAP10, AKAP11, AKAP13, AKNAD1, AKR1A1, AKR1C1, AKT1S1, AL008635.1, AL008729.2, AL021578.1, AL023803.3, AL031008.1, AL031123.2, AL031600.2, AL033379.1, AL034548.1, AL035427.1, AL118558.3, AL121929.2, AL133343.1, AL133520.1, AL136141.1, AL136376.1,
AL137024.1, AL139246.5, AL139288.1, AL139412.1, AL157831.2, AL158152.2, AL158847.1, AL161668.1, AL161937.1, AL162390.1, AL353803.2, AL355075.3, AL355870.1, AL356017.1, AL359636.1, AL359711.2, AL391335.1, AL392086.1, AL451085.1, AL512380.1, AL592431.2, AL645608.2, AL691403.2, AL731533.1, AL731577.1,
ALAD, ALDH1A2, ALDH1L1, ALDH2, ALDH3A2, ALDH3B1, ALDH5A1, ALDH6A1, ALG1, ALG1L5P, ALKBH3-AS1, ALKBH7, ALKBH8, AMDHD2, AMMECR1L, AMN1-AS1, AMPD3, ANAPC13, ANAPC5, ANK1, ANK2, ANK3, ANKDD1B, ANKLE1, ANKRD12,
ANKRD55-AS1, ANKS1B, ANO2, ANPEP, ANXA3, ANXA6, AP000255.1, AP000347.2, AP000474.1, AP000692.2, AP000936.1, AP000944.1, AP001046.1, AP001160.2, AP001267.4, AP001412.1, AP001432.1, AP001437.1, AP001893.3, AP003498.1, AP005202.1, AP005273.1, AP005329.3, AP006621.4, AP1B1,
AP1M1, AP1S2, AP4M1, AP5Z1, APBA2, APC, APEX1, APOBEC3C, APOBEC3D, APOC1, APOD, AQP1, AQP10, AQP8, ARAP1, AREL1, ARF4, ARFGEF2, ARHGAP12, ARHGAP28, ARHGAP4, ARHGAP45, ARHGDIA, ARHGEF16, ARL2,
ARL2-SNX15, ARL4D, ARMC9, ARMCX3, ARMCX6, ARPC5, ARRDC1, ART4, ART5, ASIC4, ASPSCR1, ATF1, ATF4, ATG10, ATG13, ATG14, ATG16L2, ATG3, ATG4C, ATG4D, ATIC, ATM, ATOSA, ATOX1, ATP13A3,
ATP1B2, ATP2B1, ATP2B4, ATP2C1, ATP5ME, ATP5MK, ATP6V0A1, ATP6V0B, ATP6V0C, ATP6V0D1, ATP6V0D1-DT, ATP6V0E1, ATP6V1A, ATP6V1C1, ATP6V1E1, ATP6V1FP1, ATP6V1G1, ATP6V1H, ATP7A, ATP7B, ATP8A2, ATPAF2, ATXN3, AUP1, AVP,
AXL, B3GALT6, BAX, BAZ1A-AS1, BBS4, BBS9, BCAT1, BCL2, BCL2L13, BCL6, BCRP7, BEX4, BFSP2-AS1, BIN1, BLCAP, BLOC1S1, BMP2K, BMP2K-DT, BNIP3L, BPTF, BRCA2, BRD2, BRDT, BRICD5, BROX,
BSG, BUB3, C10orf53, C11orf21, C17orf75, C19orf25, C19orf38, C19orf47, C19orf81, C20orf141, C2CD3, C2orf92, C3orf86P, C7, C7orf25, C8orf74, C9, C9orf43, C9orf85, CA1, CA12, CA8, CABP5, CACNA1D, CACUL1,
CACYBP, CAD, CALR, CAMK1, CAMK2D, CANX, CAPN10, CAPN10-DT, CAPN7, CARD14, CARHSP1, CARHSP1-DT, CARM1, CASP9, CASS4, CAST, CAT, CATSPERD, CBFA2T3, CBX6, CC2D1B, CCAR1, CCDC124, CCDC125, CCDC137P1,
CCDC159, CCDC162P, CCDC183-AS1, CCDC32, CCDC43, CCDC50, CCDC9, CCDC91, CCDC93, CCIN, CCNJL, CCNP, CCNT1, CCNYL1, CCR4, CCR5AS, CCRL2, CCT6B, CD164, CD207, CD226, CD2BP2, CD33, CD59, CD63,
CD63-AS1, CD70, CDC42EP4, CDHR1, CDIP1, CDK20, CDK4, CDK5RAP3, CDK7, CDKL1, CDKL3, CDYL, CELA2A, CELA2B, CELF3, CEMIP, CENPA, CENPP, CEP162, CEP63, CEP95, CEPT1, CERS6, CFAP161, CFB,
CFL1, CFL1P8, CFLAR-AS1, CHAF1A, CHAMP1, CHCHD2, CHCHD2P1, CHCT1, CHI3L2, CHIC1, CHM, CHMP4A, CHPT1, CHRNA5, CHST1, CILP, CIMAP1B, CIPC, CIRBP, CISD2, CISH, CLCA1, CLCN5, CLCN6, CLCN7,
CLDN14-AS1, CLEC16A, CLIC2, CLK3, CLN3, CLN8, CLP1, CLPB, CLPS, CLTC, CLU, CMC2, CMTR2, CNDP2, CNGA3, CNN2, CNOT10, CNPPD1, COL18A1-AS2, COL4A2, COL6A4P1, COL6A5, COL8A2, COLEC11, COMMD3,
COMMD3-BMI1, COMMD4, COMMD8, COMMD9, COMTD1, COPS7A, COQ4, COQ5, CORO7, CORO7-PAM16, COX6CP14, COX6CP5, COX7A2L, COXFA4, CPEB1, CPEB1-AS1, CPED1, CPNE2, CPOX, CPQ, CPSF1, CPT1A, CPVL, CPXM1, CRB1,
CRB3, CREB1, CREBRF, CRPPA, CRPPA-AS1, CRYAB, CRYZL1, CS, CSMD1, CSNK1D, CSTB, CTCFL, CTNNA2, CTNNAL1, CTNS, CTSA, CTSB, CTSD, CTSE, CTSH, CTSL, CTTN, CTTNBP2, CUEDC1, CUL3,
CUL5, CUTA, CUX1, CXXC1P1, CXXC4-AS1, CYB5R3, CYGB, CYP2W1, CYP3A5, CYP4F3, CYP4V2, D2HGDH, DAAM1, DAB2, DBP, DCAF13, DCPH1, DCTN2, DCTN4, DCTN5, DDB1, DDR1, DDX3X, DDX5, DDX54,
DEAF1, DENND2A, DENND2D, DENND6A, DENND6A-DT, DENND6B, DEPDC1, DEPDC5, DEPDC7, DESI1, DFFA, DGAT1, DGKD, DGUOK-AS1, DHDDS, DHODH, DHPS, DHRS12, DHX30, DHX35, DIO1, DIP2B, DIS3L, DLC1, DLG1,
DLG1-AS1, DLG2, DLGAP1-AS6, DLST, DLX2, DLX2-DT, DMBX1, DMD, DMXL2, DNAAF19, DNAAF3-AS1, DNAAF5, DNAJB12, DNAJB2, DNAJB9, DNAJC1, DNAJC13, DNAJC16, DNAJC8, DNHD1, DNM1, DNPH1, DOCK2, DOHH, DOK3,
DOLK, DPP7, DRC3, DRC9, DUSP1, DUSP10, DUSP21, DUSP3, DUSP7, DVL2, DYM, DYRK1A, DYRK1B, DYSF, EARS2, ECE1, EDEM2, EEF1D, EEF2, EFCAB12, EFCAB13, EFHB, EFTUD2, EGFL7, EHBP1L1,
EHD1, EHMT1, EIF1B, EIF3A, EIF3B, EIF3K, EIF4B, EIF4E, EIF4G1, EIF5A2, ELN, ELOVL1, ELOVL6, ELP3, EMC2, EMC3, EME1, ENAM, ENC1, ENKUR, ENOPH1, ENOX2, ENPP3, ENSG00000004866, ENSG00000144455,
ENSG00000150526, ENSG00000151067, ENSG00000167459, ENSG00000167774, ENSG00000167807, ENSG00000169084, ENSG00000174840, ENSG00000176752, ENSG00000182722, ENSG00000182912, ENSG00000198948, ENSG00000200895, ENSG00000201533, ENSG00000201628, ENSG00000202360, ENSG00000204365, ENSG00000205312, ENSG00000205622, ENSG00000214900, ENSG00000215067, ENSG00000215154, ENSG00000218772, ENSG00000219532, ENSG00000220871, ENSG00000221031,
ENSG00000223782, ENSG00000223910, ENSG00000224579, ENSG00000224614, ENSG00000224669, ENSG00000225098, ENSG00000225238, ENSG00000225448, ENSG00000225760, ENSG00000225779, ENSG00000226160, ENSG00000226200, ENSG00000226515, ENSG00000227515, ENSG00000227706, ENSG00000227755, ENSG00000227773, ENSG00000228903, ENSG00000228918, ENSG00000229365, ENSG00000229666, ENSG00000229749, ENSG00000229944, ENSG00000229999, ENSG00000230400,
ENSG00000230612, ENSG00000230641, ENSG00000230834, ENSG00000231304, ENSG00000231856, ENSG00000232065, ENSG00000232624, ENSG00000232879, ENSG00000233058, ENSG00000233098, ENSG00000233236, ENSG00000233438, ENSG00000233825, ENSG00000234142, ENSG00000234350, ENSG00000234556, ENSG00000234690, ENSG00000235084, ENSG00000235494, ENSG00000235669, ENSG00000235689, ENSG00000235944, ENSG00000235945, ENSG00000236056, ENSG00000236216,
ENSG00000236217, ENSG00000236514, ENSG00000236790, ENSG00000236848, ENSG00000236953, ENSG00000237276, ENSG00000237301, ENSG00000237352, ENSG00000237499, ENSG00000237525, ENSG00000237601, ENSG00000237606, ENSG00000237643, ENSG00000237945, ENSG00000237947, ENSG00000238755, ENSG00000239995, ENSG00000240416, ENSG00000241690, ENSG00000242156, ENSG00000242308, ENSG00000243016, ENSG00000243276, ENSG00000244480, ENSG00000244573,
ENSG00000245112, ENSG00000247317, ENSG00000248050, ENSG00000248503, ENSG00000248925, ENSG00000249207, ENSG00000249406, ENSG00000249540, ENSG00000249898, ENSG00000250129, ENSG00000250496, ENSG00000250644, ENSG00000251003, ENSG00000251151, ENSG00000253258, ENSG00000253374, ENSG00000253633, ENSG00000253852, ENSG00000254067, ENSG00000254119, ENSG00000254536, ENSG00000254680, ENSG00000254692, ENSG00000254732, ENSG00000254979,
ENSG00000255236, ENSG00000255507, ENSG00000255679, ENSG00000255835, ENSG00000255992, ENSG00000256464, ENSG00000256594, ENSG00000256827, ENSG00000256861, ENSG00000257135, ENSG00000257345, ENSG00000257476, ENSG00000258311, ENSG00000258620, ENSG00000258728, ENSG00000258924, ENSG00000259003, ENSG00000259080, ENSG00000259164, ENSG00000259242, ENSG00000259350, ENSG00000259404, ENSG00000259709, ENSG00000259784, ENSG00000260018,
ENSG00000260219, ENSG00000260430, ENSG00000260483, ENSG00000260678, ENSG00000260702, ENSG00000260729, ENSG00000261067, ENSG00000261092, ENSG00000261431, ENSG00000261514, ENSG00000261635, ENSG00000261832, ENSG00000262001, ENSG00000262304, ENSG00000263293, ENSG00000263585, ENSG00000263648, ENSG00000264300, ENSG00000265008, ENSG00000266929, ENSG00000267321, ENSG00000267348, ENSG00000267561, ENSG00000267647, ENSG00000267751,
ENSG00000267858, ENSG00000269580, ENSG00000270419, ENSG00000270578, ENSG00000270729, ENSG00000270850, ENSG00000271018, ENSG00000271741, ENSG00000272677, ENSG00000273049, ENSG00000273217, ENSG00000273257, ENSG00000273345, ENSG00000273654, ENSG00000274086, ENSG00000274647, ENSG00000274823, ENSG00000277108, ENSG00000278400, ENSG00000279014, ENSG00000279048, ENSG00000279126, ENSG00000279140, ENSG00000279152, ENSG00000279164,
ENSG00000279281, ENSG00000279320, ENSG00000279348, ENSG00000279368, ENSG00000279455, ENSG00000279489, ENSG00000279491, ENSG00000279533, ENSG00000279565, ENSG00000279584, ENSG00000279713, ENSG00000279744, ENSG00000279777, ENSG00000280020, ENSG00000280247, ENSG00000280308, ENSG00000280403, ENSG00000281311, ENSG00000281676, ENSG00000281825, ENSG00000281938, ENSG00000282024, ENSG00000283141, ENSG00000283179, ENSG00000283299,
ENSG00000283620, ENSG00000283627, ENSG00000283679, ENTPD3-AS1, ENTPD6, ENTPD8, EOLA1, EOLA1-DT, EP300-AS1, EPB41L4A, EPB42, EPC1-AS1, EPCAM, EPHA2, EPHX1, EPN2, EPOR, EPS15-AS1, EPS8L2, EPSTI1, ERBB3, ERCC6, ERMAP, ERP29, ERVE-5,
ERVK3-1, ESF1, ETV1, EVA1C, EXOC1, EXOC3L1, EXOC7, EXPH5, EZR-AS1, F2RL3, F8, FABP5P5, FADS2, FAHD1, FAM110B, FAM117A, FAM13A, FAM162B, FAM174C, FAM178B, FAM187A, FAM21EP, FAM234B, FAM239A, FAM76B,
FARP2, FASTKD1, FAXDC2, FBL, FBLN2, FBN3, FBXL2, FBXL5, FBXO31, FCER1A, FCER2, FDX2, FDXR, FEN1, FES, FGFRL1, FGGY, FGL1, FHL1P1, FHL2, FHL3, FKBP1A, FKBP8, FLAD1, FLJ40288,
FLVCR2, FMC1, FMC1-LUC7L2, FMR1, FMR1-AS1, FN1, FNBP1, FNBP1L, FNDC3A, FNIP1, FOLR3, FOXD3, FOXD3-AS1, FOXM1, FOXO3, FOXO4, FOXP1, FPR3, FRG1, FRMD4A, FRY, FRYL, FUBP3, FUCA2, FUT1,
G6PC3, GAA, GAB3, GABARAP, GABBR2, GAD1, GALC, GALE, GALK1, GALNS, GALNT7, GALT, GART, GAS2L1, GAS5, GATA1, GATB, GBA1, GBA1LP, GBE1, GBX2, GCK, GCSAML, GDF15, GDF2,
GDPD5, GEMIN8, GET3, GET4, GFAP, GFI1B, GFOD1, GFRA3, GGA2, GGT1, GGT7, GID4, GIGYF2, GIPC1, GIT2, GJD4, GK, GLA, GLB1, GLMP, GLT8D2, GLYR1, GMDS, GMFB, GMNN,
GNA13, GNAI2, GNB2, GNB3, GNL3L, GNPTG, GNS, GP6, GPATCH3, GPCPD1, GPD2, GPHRA, GPHRB, GPNMB, GPR107, GPR146, GPRASP3, GPRC5D-AS1, GPSM2, GRAMD1C, GRAP2, GRN, GSDME, GSE1, GSTM4,
GSTO1, GTF2A1, GTF2A1-AS1, GTF2H1, GTF3A, GTF3C1, GTPBP6, GUF1, GUK1, GUSBP11, GUSBP12, GUSBP5, GYPA, GYPB, GYPE, GZF1, H2AZ2-DT, HACL2, HAGH, HAPLN2, HAPSTR1, HBEGF, HBP1, HCFC1-AS1, HCFC1R1,
HCFC2, HCG27, HDAC4, HDAC4-AS1, HDAC5, HDAC6, HDDC2, HDGFL2, HDLBP, HEATR1, HECTD3, HELQ, HEMGN, HEPH, HERC1, HERC2P2, HERC2P9, HERPUD1, HEXA, HEXA-AS1, HHEX, HHIP, HIF1A, HINFP, HINT2,
HISLA, HIVEP3, HJURP, HK1, HLA-DMA, HLTF-AS1, HMBS, HMCN2, HMGN1, HMGN1P32, HMGN2, HMGXB3, HMX3, HNF4A, HNRNPA3, HNRNPD, HNRNPDL, HNRNPH2, HNRNPM, HOMER2, HOXB7, HOXC-AS1, HOXC10, HOXC13, HOXC5,
HOXC9, HPN, HPS1, HPS3, HPS5, HSD11B1L, HSD3BP2, HSPB2, HSPB9, HSPBAP1, HSPG2, HTATIP2, HTRA2, HYI, HYI-AS1, IBA57-DT, IBTK, ICAM2, ID2, IFI16, IFT46, IFT54, IGF1, IGF1R, IGF2BP3,
IGFL2-AS1, IGLV1-47, IGLV6-57, IKBKB, IKBKB-DT, IKZF4, IL15RA, IL18RAP, IL19, IL1R1, IL40, IL5, IL9R, ILF3, ILF3-DT, IMP4, IMPACT, IMPDH2, INHA, INKA2, INKA2-AS1, INPPL1, INTS3, INTS6, INTS6-AS1,
IP6K1, IPO11, IQCF2, IQUB, IRF9, ISCU, ISG20, ISLR2, ITFG1, ITGA2B, ITGA7, ITGB1, ITGB4, ITGB5, ITGB7, ITLN1, ITM2A, ITM2BP1, KAT14, KAT5, KAT6A, KBTBD2, KBTBD8, KCNAB1, KCNJ10,
KCNK1, KCNQ2, KCNRG, KDM3A, KDM4B, KDM4C, KDM6A, KEL, KHDRBS1, KIAA0513, KIDINS220, KIFC2, KIFC3, KIRREL2, KLF1, KLF13, KLF16, KLHDC8A, KLHDC8B, KLHL12, KLHL28, KLK10, KLKP1, KLRK1-AS1, KMT5A,
KPNA6, KRABD3, KRT77, KRT8, KRT8P46, KRTAP12-1, KRTAP4-6, KRTCAP3, KSR1, KYAT1, L3MBTL1, LACTB2, LAMB4, LAMP1, LAMTOR1, LAMTOR3, LAMTOR4, LAMTOR5-AS1, LAPTM4A, LATS1, LATS2, LBR, LBX2-AS1, LCDR, LCOR,
LCP1, LDB2, LEFTY2, LFNG, LGALS8, LGALS8-AS1, LGR6, LHFPL1, LIFR, LIMCH1, LIMS2, LIN28A, LIN52, LINC-PINT, LINC00652, LINC00656, LINC00661, LINC00934, LINC00957, LINC00958, LINC00964, LINC01011, LINC01164, LINC01215, LINC01234,
LINC01257, LINC01260, LINC01270, LINC01275, LINC01278, LINC01285, LINC01293, LINC01332, LINC01348, LINC01431, LINC01433, LINC01565, LINC01639, LINC01679, LINC01703, LINC01742, LINC01756, LINC01825, LINC01852, LINC01929, LINC01970, LINC02014, LINC02072, LINC02125, LINC02288,
LINC02572, LINC02613, LINC02652, LINC02703, LINC02709, LINC02772, LINC02777, LINC02831, LINC02843, LINC02863, LINC02980, LINC02985, LINC03023, LMLN, LMNB1, LMNB1-DT, LMO2, LMTK2, LNCMB1, LNPK, LOC100287148, LOC100287290, LOC100287808, LOC100631243, LOC101927413,
LOC101927702, LOC101928748, LOC101928924, LOC101929408, LOC105369329, LOC105371508, LOC105371773, LOC105371856, LOC105372710, LOC105372738, LOC105373418, LOC105373888, LOC105374042, LOC105375743, LOC105379327, LOC107984643, LOC107984948, LOC107986277, LOC112268176, LOC124900179, LOC124900228, LOC124900297, LOC124900370, LOC124900449, LOC124900476,
LOC124901355, LOC124901409, LOC124902280, LOC124902629, LOC124902769, LOC124903037, LOC124904478, LOC124904522, LOC124904963, LOC124905013, LOC124906209, LOC124906346, LOC124906348, LOC124906712, LOC317727, LOC388282, LOC93429, LONP1, LPIN2, LRBA, LRRC27, LRRC37A3, LRRC37B, LRRC63, LTAP1,
LTBP4, LTF, LUCAT1, LY6G6F, LY6G6F-LY6G6D, LY6S-AS1, LYG2, LYL1, LZTFL1, LZTS2, MAD1L1, MAFG, MAFK, MAGI1, MAN2A2, MANEALP1, MAP1LC3B, MAP1LC3B2, MAP2K4P1, MAP3K12, MAP3K7CL, MAP4K1, MAPK3, MAPK8, MAPKAPK3,
MAPRE1, MAPRE2, MARCHF2, MARCHF8, MAST4, MAX, MBD5, MBD6, MBNL1, MBTD1, MCAM, MCC, MCM2, MCM7, MCMBP, MCOLN1, MED13, MED13L, MED15, MED28, MED28-DT, MEF2C, MEF2C-AS1, MEGF9, METAP1D,
Metazoa_SRP, METTL9, MFF, MFF-DT, MFSD1, MFSD11, MGAT4B, MICA-AS1, MICAL2, MICOS13, MICU1, MIEN1, MIGA2, MILIP, MIMS1, MINAR1, MINDY2, MINDY2-DT, MIPEP, MIPEPP3, MIR103A2, MIR1183, MIR1205, MIR1207, MIR1265,
MIR130AHG, MIR142HG, MIR193BHG, MIR194-1, MIR223HG, MIR26A1, MIR3163, MIR3681HG, MIR378A, MIR3928, MIR4252, MIR4276, MIR4441, MIR451B, MIR4659B, MIR4690, MIR4692, MIR4706, MIR4729, MIR4766, MIR548AW, MIR607, MIR7849, MIR7976, MIRLET7I,
MIRLET7IHG, MITD1, MIX23, MKNK1, MLH1, MLX, MMRN2, MMS19, MORC2, MPDU1, MPV17, MPZL1, MRAP, MRM1, MRPL27, MRPL30, MRPL36, MRPL42P6, MRPS18C, MRPS2, MRTFA, MS4A3, MS4A6A, MSH3, MSH6,
MSL3, MSLNL, MST1, MTCH1, MTCH2, MTCH2P3, MTCO3P2, MTDH, MTHFR, MTM1, MTMR4, MTSS1, MTURN, MUS81, MXD3, MXRA8, MYB, MYBPHL, MYDGF, MYH9, MYL12A, MYL4, MYL5, MYLK, MYO18A,
MYO1H, MYO5B, NAA40, NAA50, NADK, NAGLU, NAGPA, NAP1L5, NAPA, NAPEPLD, NARF, NARF-AS2, NATD1, NCKAP1, NCOA4, NCOA6, NCOA7, NCOR1, NCR1, NDEL1, NDST1, NDUFA5P3, NDUFA7, NDUFA8P1, NDUFAF5,
NDUFB5, NDUFV2-AS1, NDUFV3, NEAT1, NEK6, NET1, NEU1, NEURL2, NFE2, NFE2L2, NFIX, NFKBIZ, NFX1, NGEF, NKPD1, NLK, NLRC5, NLRX1, NMNAT3, NNMT, NOL8, NORAD, NOS3, NOTCH3, NOTCH4,
NPAT, NPL, NPM1P39, NPRL3, NPTN, NPTX1, NPY1R, NQO2, NR0B2, NR1D2, NR1H2, NRBF2, NRL, NRP1, NSMCE2, NT5C2, NT5DC2, NTHL1, NTMT1, NUCB1-AS1, NUDCD3, NUDT6, NUDT9, NUMBL, NUP188,
NUP50, NUTM2B-AS1, OBSCN, OBSL1, OCIAD1, OCLN, ODAD1, ODAD3, ODC1, OGDHL, OLFM2, OR2Q1P, ORAI1, ORC4, ORC6, OSBP2, OSBPL8, OSGEP, OSGEPL1, OSGEPL1-AS1, OTUD3, OTUD5, PABPN1, PAEPP1, PAGE4,
PALB2, PALD1, PALM3, PAN2, PANK3, PAOX, PBX1, PBX1-AS1, PCBP1-AS1, PCCB, PCED1A, PCED1B, PCGF2, PCGF3-AS1, PCGF5, PCM1, PCSK7, PDCD6, PDCD6IP, PDE4C, PDGFB, PDGFRB, PDK2, PDLIM7, PDPR,
PDPR2P, PDXK, PEPD, PES1, PET117, PGC, PGRMC2, PHACTR1, PHC2, PHC3, PHF20, PHF20L1, PHF3, PHKB, PHKG2, PHLDB1, PHLPP1, PI16, PI4KA, PIAS4, PICALM, PICSAR, PIERCE1, PIGL, PIK3AP1,
PIK3C2A, PIK3R1, PIM1, PIP4K2C, PIP4P1, PIP5K1A, PISD, PITHD1, PKD1L2, PKDCC, PKLR, PKM, PKN2, PLA2G4C, PLA2G6, PLAAT3, PLAAT5, PLAGL1, PLB1, PLBD2, PLCD1, PLCD3, PLCG1-AS1, PLD3, PLD6,
PLEKHG6, PLIN2, PLSCR1, PLSCR2, PLVAP, PMFBP1, PNCK, PNMT, PNPLA8, POFUT1, POLDIP2, POLE3, POLR3A, POMT2, POU3F2, PPBP, PPCDC, PPFIA1, PPFIA4, PPFIBP2, PPHLN1, PPM1A, PPM1H, PPOX, PPP1R12B,
PPP1R12C, PPP1R14D, PPP1R15A, PPP1R16B, PPP1R18, PPP1R37, PPP1R3E, PPP2R2A, PPP4R1, PPT1, PPTC7, PRDX1, PRDX6, PRELID1, PRKAB1, PRKCSH, PRKCZ, PRKD1, PRMT3, PROCA1, PRPF3, PRPSAP1, PRPSAP2, PRR5, PRRC2C,
PRSS16, PRSS2, PRXL2B, PSME3IP1, PSTPIP1, PTBP1, PTCH1, PTEN, PTMS, PTPDC1, PTPN18, PTPN23, PTPRA, PTPRS, PUS1, PWP1, PYCR2, PYGO2, QARS1, QKI, QTRT1, RAB18, RAB21, RAB24, RAB30,
RAB3GAP2, RAB3IL1, RAB3IP, RAB5A, RABEP1, RABEP2, RAD23A, RAD50, RAD9A, RAET1K, RAMACL, RASGEF1C, RASSF2, RASSF4, RAVER1, RBAK-RBAKDN, RBBP6, RBM15, RBM15-AS1, RBM15B, RBM19, RBM23, RBX1, RC3H2, RCAN1,
RCAN3, RCBTB1, RCCD1, RCHY1, RDH10-AS1, RDH13, RELB, RELL1, RENBP, REPIN1, RERE, RETREG2, RETREG3, REV1, RFESD, RFK, RFT1, RFX1, RGCC, RGL1, RGL2, RGR, RGS3, RHAG, RHBDD1,
RHCE, RHD, RHEBL1, RHNO1, RHOBTB3, RHPN2, RIC1, RILP, RIMBP2, RIMOC1, RIPOR3, RIT1, RITA1, RLF, RLN3, RMC1, RMDN3, RMND1, RN7SKP114, RN7SKP168, RN7SKP192, RN7SKP197, RN7SKP4, RN7SL2, RN7SL30P,
RN7SL413P, RN7SL443P, RN7SL446P, RN7SL672P, RN7SL708P, RN7SL738P, RN7SL75P, RNA5SP152, RNA5SP324, RNA5SP493, RNA5SP96, RNASE7, RNASEK, RNASEK-C17orf49, RNF10, RNF123, RNF138, RNF145, RNF146, RNF157, RNF185, RNF216P1, RNF220, RNF227, RNF43,
RNF44, RNGTT, RNMT, RNPEPL1, RNU1-155P, RNU1-16P, RNU1-19P, RNU1-22P, RNU2-52P, RNU4-92P, RNU6-1, RNU6-1039P, RNU6-1216P, RNU6-169P, RNU6-218P, RNU6-327P, RNU6-437P, RNU6-55P, RNU6-564P, RNU6-566P, RNU6-800P, RNU6-835P, RNU6-954P, RNU6ATAC32P, RNU7-200P,
RNU7-55P, RNVU1-2, RNY3P11, RO60, RPL13A, RPL19, RPL23, RPL23AP77, RPL31P58, RPL35P1, RPL36, RPL36AP48, RPL6P25, RPL7AP83, RPL7P25, RPLP2P4, RPRD1B, RPS18P3, RPS28, RPS2P36, RPS4XP16, RPS6KA1, RPUSD4, RRAGB, RRAGC,
RRAGC-DT, RRAS2, RRBP1, RRM1, RSPO4, RSPRY1, RSRC2, RTN4R, RTTN, RUNX1T1, RUSC1, RUSC1-AS1, RUSF1, RXRA, S100A2, S100A4, S100Z, SACK1A, SACK1F, SACK1G, SAE1, SAMD4A, SAMM50, SAP130, SAP18P3,
SARM1, SAT2, SAXO5, SBF2, SBNO1, SBNO2, SC5D, SCAMP3, SCAMP4, SCAPER, SCIN, SCLY, SCMH1, SCN7A, SCNN1B, SCO2, SCUBE1-AS1, SDAD1P1, SDE2, SDF2, SDF4, SDK2, SEC11C, SEC14L4, SEC23A,
SEC23IP, SEC24D, SEC62, SELENBP1, SELENOH, SEMA3F, SEPTIN2, SEPTIN4, SEPTIN9, SERF2, SERPINB6, SERPINE2, SF3B1, SFI1, SFPQ, SFRP5, SFXN3, SGIP1, SGMS1, SGO1, SGPL1, SGTA, SH2B3, SH2D3A, SH2D4B,
SH3TC1, SHBG, SHPK, SIGLECL1, SIK3, SIRAL1, SIRPB3P, SIRT1, SIRT7, SKAP2, SLC10A4, SLC12A6, SLC12A7, SLC13A3, SLC14A1, SLC16A13, SLC17A2, SLC18A2-AS1, SLC18B1, SLC22A11, SLC22A13, SLC22A23, SLC25A10, SLC25A12, SLC25A13,
SLC25A18, SLC25A21, SLC25A26, SLC25A32, SLC25A33, SLC25A37, SLC25A38, SLC25A44, SLC25A46, SLC25A51, SLC26A10P, SLC26A2, SLC26A8, SLC27A3, SLC29A1, SLC2A1, SLC30A6, SLC30A6-DT, SLC31A2, SLC33A1, SLC35A5, SLC35B2, SLC35D4, SLC35E3, SLC35F6,
SLC35H1, SLC36A1, SLC37A3, SLC37A4, SLC38A2, SLC38A2-AS1, SLC38A4-AS1, SLC38A5, SLC38A7, SLC38A8, SLC40A1, SLC41A1, SLC41A2, SLC45A4, SLC48A1, SLC49A4, SLC4A2, SLC50A1, SLC5A10, SLC60A2, SLC60A2-DT, SLC61A1, SLC66A2, SLC7A8, SLC9D1,
SLCO2B1, SLMAP, SMAD3, SMAD5, SMAD6, SMAD7, SMCO1, SMCR8, SMIM19, SMIM2-AS1, SMNDC1, SMTN, SMUG1, SMYD2, SNAP29, SND1, SNHG11, SNHG12, SNHG25, SNHG26, SNHG29, SNIP1, SNORA21, SNORA41B, SNORA50C,
SNORD104, SNORD118, SNORD3J, SNPH, SNRNP48, SNRPA, SNX16, SNX19, SNX21, SNX27, SNX29P2, SOCS2, SOCS5, SP140L, SPACA3, SPACA6, SPAG17, SPATA12, SPATA2, SPATS2, SPDYC, SPG21, SPI1, SPINK4, SPMIP8,
SPNS1, SPOCD1, SPPL3, SPRED3, SPTA1, SPTAN1, SPTB, SPTBN2, SQSTM1, SRD5A3-AS1, SREK1, SRGAP2, SRRM1, SRSF2, SSH1, SSR1, SSR3, SSR4P1, SSTR3, SSX2IP, ST18, ST6GALNAC2, ST8SIA1, STAC3, STAR,
STARD10, STAT1, STAT6, STAU2, STC2, STEAP3, STEEP1, STIM1, STK10, STK17B, STK4, STK4-DT, STMN1, STOML1, STON2, STPG1, STX3, STX4, STX6, STXBP2, STXBP3, SUB1, SUMO1, SUPT16H, SUPV3L1,
SUV39H1, SYCN, SYNGAP1, SYNJ2, SYNPO, SYNRG, SYT12, SYTL5, TADA1, TAF1, TAF6, TAF6L, TAFA2, TAL1, TANC1, TASP1, TATDN3, TBATA, TBC1D10A, TBC1D13, TBC1D17, TBC1D22A, TBC1D31, TBC1D4, TBC1D5,
TBCD, TBCEL, TBCK, TBK1, TBL1XR1, TBPL1, TCEA2, TCEANC, TCF7, TCFL5, TCIRG1, TCN2, TCP11L2, TDG, TDH, TDRG1, TECPR1, TEF, TEPSIN, TERF1, TEX10, TF, TFAP4, TFR2, TGFB2,
TGFBR3, TGILR, THAP2, THAP5, THAP6, THAP8, THBS2, THEM4, THEMIS2, THNSL1, THRAP3, THUMPD2, TIALD, TIGAR, TIGD5, TIMELESS, TIMM10, TIMM13, TIMM23B-AGAP6, TIMM50, TIMM8A, TK2, TKFC, TLE2, TLE6,
TLR5, TLR9, TMBIM1, TMC5-AS1, TMC6, TMC8, TMCC2, TMCC3, TMED1, TMED10, TMEM108, TMEM116, TMEM123, TMEM131, TMEM131L, TMEM138, TMEM14B, TMEM204, TMEM232, TMEM233, TMEM258, TMEM273, TMEM59, TMEM63B, TMEM64,
TMEM68, TMEM80, TMEM87B, TMEM8B, TMEM9, TMPPE, TMPRSS4, TNFAIP3, TNFRSF10B, TNFRSF19, TNFRSF9, TNFSF12, TNFSF12-TNFSF13, TNK2, TNNT2, TNPO2, TNRC6B, TNRC6C, TNS1, TNS3, TOGARAM1, TOM1, TOM1L2, TOMM20, TOP1MT,
TOP3A, TOR3A, TP53INP1, TPH2, TPM4, TPP1, TPRA1, TRAJ23, TRAK2, TRAPPC2L, TRAPPC8, TRAPPC9, TRDMT1, TREML2, TRIB3, TRIM10, TRIM11, TRIM16, TRIM22, TRIM25, TRIM29, TRIM33, TRIM37, TRIM55, TRIM6,
TRIM6-TRIM34, TRIP6, TRMT10B, TRMT44, TRPM1, TRPV2, TRPV3, TSC1, TSC2, TSPAN32, TSR2, TSR3, TSSC2, TTC39A, TTC7A, TTC7B, TTL, TTLL11, TUBB, TULP3, TVP23A, TXLNG, TXNDC11, TXNDC2, TXNL1,
TZMP1, U2SURP, U2SURP-AS1, U47924.1, UBA5, UBA7, UBAP2, UBAP2L, UBASH3A, UBE2B, UBE2D3, UBE2H, UBE2M, UBE2O, UBE2Q1, UBE2V1P4, UBE3D, UBE4B, UBFD1, UBN1, UBR3, UBR4, UBTD1, UBTD2, UBTF,
UBXN1, UBXN10, UBXN6, UBXN8, UCA1, UCP2, UNKL, UNKL-AS1, UPF2, UPF3A, UQCC6, UQCRC2, UROD, UROS, USF2, USHBP1, USP12, USP2, USP20, USP28, USP31, USP32, USP6NL, USP9X, UTP18,
UTP20, UTP25, UVRAG, UVSSA, VAC14, VAPA, VCF1, VDAC1, VDAC1P13, VEPH1, VGF, VILL, VIM, VMA12, VMA22, VOPP1, VPS11, VPS16, VPS26A, VPS26C, VPS28, VPS33A, VPS35, VPS35L, VPS41,
VPS45, VPS50, VPS53, VPS8, VRK3, VTN, WASHC2A, WASHC2C, WASHC2FP, WASHC4, WASHC5, WBP2, WBP2NL, WDPCP, WDR6, WDR62, WDR75, WDR81, WNK4, WNT1, WNT3, WRAP73, WWC2-AS1, WWP2, XIST,
XKR9, XPO7, XRCC6, XXYLT1, YAF2, YBX1, YIF1B, YJU2, YPEL2, YPEL4, YTHDF1, Y_RNA, Z82244.2, Z95114.4, ZAR1L, ZBED6, ZBTB1, ZBTB17, ZBTB37, ZBTB40, ZBTB48, ZC3H11A, ZC3H18, ZC3H4, ZDHHC5,
ZEB2, ZFP62, ZFTRAF1, ZFYVE21, ZFYVE26, ZMYM6, ZNF165, ZNF202, ZNF207, ZNF280A, ZNF292, ZNF318, ZNF320, ZNF322, ZNF324, ZNF343, ZNF385B, ZNF431, ZNF44, ZNF451, ZNF503, ZNF503-AS2, ZNF507, ZNF510, ZNF512,
ZNF608, ZNF652-AS1, ZNF688, ZNF689, ZNF706, ZNF775, ZNF789, ZNF84, ZNF84-DT, ZPR1, ZZZ3
